Curated Gene Ontology annotations of one organism
Evidence codes: EXP inferred from experiment; IDA direct assay; IMP mutant phenotype; IPI physical interaction; ISS sequence or structural similarity

cysteine-type deubiquitinase activity (molecular function, GO:0004843)
- 1a (Replicase polyprotein 1a): enables, ISS

identical protein binding (molecular function, GO:0042802)
- S (Spike glycoprotein): enables, IPI with UniProtKB:P11224 PMID:26855426

methyltransferase cap1 activity (molecular function, GO:0004483)
- rep (Replicase polyprotein 1ab): enables, ISS

protein binding (molecular function, GO:0005515)
- S: enables, IPI with UniProtKB:Q3LFS9 PMID:32150576
- N (Nucleoprotein): enables, IPI with UniProtKB:O75569 (occurs in cytoplasm) PMID:28591694

sialate O-acetylesterase activity (molecular function, GO:0001681)
- HE (Hemagglutinin-esterase): enables, ISS

cytoplasmic viral factory (cellular component, GO:0039714)
- 1a: located in, IDA PMID:25473044
- rep: located in, IDA PMID:25473044

host cell Golgi apparatus (cellular component, GO:0044177)
- S: part of, IDA PMID:10438834
- M (Membrane protein): part of, IDA PMID:10438834

host cell endoplasmic reticulum-Golgi intermediate compartment (cellular component, GO:0044172)
- N: located in, EXP PMID:17210170

disruption of plasma membrane integrity in another organism (biological process, GO:0051673)
- E (Envelope small membrane protein): involved in, IDA PMID:15963987

self proteolysis (biological process, GO:0097264)
- 1a: involved in, IMP PMID:8995606

symbiont-mediated activation of host NF-kappaB cascade (biological process, GO:0085033)
- N: involved in, EXP PMID:17490702; involved in, EXP PMID:16143815

symbiont-mediated suppression of host translation elongation (biological process, GO:0141155)
- N: involved in, EXP PMID:18448518

viral budding from Golgi membrane (biological process, GO:0046760)
- E: involved in, IDA PMID:10666264

Organism: Murine hepatitis virus strain A59
